# MSX1 (msh homeobox 1)

Organism: Homo sapiens
Source: ChEA3 tissue library, lymphatic
Content: genes co-expressed with the factor in samples of this tissue

Co-expressed genes (300):
NTF3, MRGPRF, MT1M, LMOD1, LEFTY2, ACR, SERTAD1, RP11-309L24.6, FXYD1, BRMS1L, TNFRSF10D, KCNMB1, HAPLN2, RASL12, PRKG1, ARHGEF25, APCDD1, ACTA2, ADIRF, MYL9, DES, SGCA, SMIM10, HSPB3, HAND2,
GSTM3, CSDC2, PHYHIP, PDLIM3, PPP1R14A, MAMDC2, RERG, TMEM98, PPDPFL, NFIL3, TPM1, CASQ2, LNP1, LMCD1, IGFBP7, TCEAL3, GALNT16, SLC7A4, PLAC9, TENT5B, SH3BGR, MYL6, CNN1, THBD, RP11-903H12.5,
ATP1A2, TCEAL1, TAGLN, MTURN, CRYAB, DSTN, OSR2, TMEM35A, DENND2B, RBM24, RAI2, HIGD1AP11, HSPB8, NKD1, GSTM5, DAB1, SMTN, NDN, ANGPTL1, SCRG1, PODN, MYLK, HOXC10, CSRP1, EDIL3,
C1QTNF7, NPNT, TPM2, KLF4, PRELP, DOK5, SNCAIP, FBXL22, MRPL33, MT1A, C11orf96, PELO, DOC2B, PLA2G5, RPE65, IRAG1, PDZRN4, HSPB2-C11orf52, RAB40A, NEXN, SOD3, IL17B, APOLD1, RASL11A, CFD,
RRAD, CLEC3B, HRCT1, HSPB7, PI15, NXPH3, CCN5, TPTE2P3, GAS6, ANO1, PNCK, GSTA3, DBNDD2, HOXC12, GADD45B, ID4, HSPB2, PWWP3B, DNAJB5, MXRA7, DTWD1, RIIAD1, SLC8A1, RPL9P31, PLN,
FILIP1, WNT11, COPZ2, SLC25A1P1, RXRG, DLGAP2, ITGA8, INPP5A, TMOD1, FABP3, GINM1, MT1HL1, ALKAL2, RP11-96C23.11, KLF9, SBSPON, SERPINB1, INMT, NDRG2, SEMA6A, CCN3, LHFPL6, MYOC, IL6, SELENOM,
ATF3, ACTC1, AC013461.1, AC018738.2, TMEM100, ACTG2, SGCE, PER3, THBS3, CDKN1A, TUBAL3, KARS1P2, PGM5, CAP2, ALDH1A3, YAP1, AGTR1, THBS4, SLC24A3, KCNS2, MFAP4, CCDC3, TNNI3K, SYNDIG1, UBE2QL1,
EHBP1, ZNF438, RAB9B, GPR146, JPH2, CRLF1, DPT, CKMT2, ZCCHC24, PDZRN3, ILK, FOXC1, ADAMTSL4, CHSY1, TMEM70, MAOB, SFRP1, KLF11, ACKR3, ADAMTS1, HSPA12A, SELENOW, C1QTNF2, NTN1, SORBS1,
ENDOU, AGAP1, RSPO3, C1QTNF1, CTD-2033D24.2, GSN, SSPN, PDGFRL, GLT8D2, RP11-481H12.1, RIPPLY2, TNFAIP1, TCEAL7, DCAF12L2, IGFBP6, HBEGF, TSLP, HSPA2, AC027612.6, KCNMA1, TGFB3, FAM180B, MGP, RP11-145O15.2, TRIB1,
MYLKP1, SYNM, BAG2, MUSTN1, OSTN, EMP1, FHL1, FHL2, LSM1, RPL12P48, SLIT3, ECM2, NR4A1, PALM, FXYD6, MXRA8, AOPEP, MSRB3, AOC3, NRN1, OXGR1, TNXB, FILIP1L, INTS12, SMARCD3,
HPSE2, COX7A1, SCARA5, DTNA, EGFLAM, EFS, SMOC2, PCP4L1, LRRC70, KCNJ12, NECAB1, PCDHB4, FMOD, OAZ2, AAMDC, SCN3B, CBY1, CSRNP1, OR10AB1P, ZIC1, CDC14B, HMGN2P19, HEY2, TULP3P1, HMGCLL1,
ART4, LRRN4CL, LMX1A, RNASE4, MT1E, LGI3, OMD, SOCS3, C5orf67, XG, C14orf180, NTRK3, PLA2G4A, GASK1A, ACKR1, PRKRA, EGR1, TLN2, REEP1, MTLN, SLC26A10P, NPAS4, CXCL2, SETMAR, HTR2A
